developing mesonephric nephron
Danio rerio, Alliance of Genome Resources curated wild-type expression

Anatomical cluster which give rise to mature mesonephric nephrons.  Zebrafish continously generate new mesonephric nephrons.

Identifier: ZFA:0005584
Parent terms: is a nephron
Child terms with annotated genes: renal vesicle (3); capillary loop nephron (1); developing mesonephric distal tubule (1)
Aspect: zebrafish anatomy

Genes expressed here (2):
- slc12a1 (solute carrier family 12 member 1): (Larval:Days 21-29, RNA in situ) PMID:25677367; (Larval:Days 7-13, RNA in situ) PMID:25677367
- slc20a1a (solute carrier family 20 member 1a): (Larval:Days 7-13, RNA in situ) PMID:25677367; (Larval:Days 21-29, RNA in situ) PMID:25677367

Further genes annotated to more specific terms (4):
- fgf8a (fibroblast growth factor 8a)
- pax2a (paired box 2a)
- slc12a3 (solute carrier family 12 member 3)
- wt1a (WT1 transcription factor a)
